chromaffin granule lumen
Homo sapiens, Gene Ontology annotations

The volume enclosed by the membrane of a chromaffin granule.

Identifier: GO:0034466
Parent terms: is a secretory granule lumen; part of chromaffin granule
Aspect: cellular component
Evidence codes: IEA electronic annotation

Genes annotated directly (2):
- PENK (proenkephalin): located in, IEA
- DBH (dopamine beta-hydroxylase): located in, IEA
